# mRNA destabilization

Organism: Escherichia coli K-12
Source: Gene Ontology annotations
Aspect: biological process
Evidence codes: IDA direct assay

Any process that decreases the stability of an mRNA molecule, making it more vulnerable to degradative processes. Messenger RNA is the intermediate molecule between DNA and protein. It includes UTR and coding sequences. It does not contain introns.

Genes annotated directly (1):
- mqsR (mRNA interferase toxin MqsR): involved in, IDA PMID:19690171

Further genes annotated to more specific terms (2):
pcnB, rppH

Identifier: GO:0061157
Parent terms: is a negative regulation of gene expression; is a regulation of mRNA stability; is a RNA destabilization; is a positive regulation of mRNA catabolic process
Child terms with annotated genes: nuclear-transcribed mRNA catabolic process, deadenylation-dependent decay (1); polyadenylation-dependent mRNA catabolic process (1)
